Transcription factor: NDT80 (transcription factor NDT80)
Species: Saccharomyces cerevisiae
Database: TFLink, small- and large-scale evidence

Targets (1883):
CIN1, MIX17, CBC2, SGS1, BUL2, CPR8, DIM1, PPG1, SPB1, CCC1, PLB3, ANB1, PUS5, RPS0B, ERG7, VMA2, FLC2, CDC26, CTT1, MTM1, TY1A-LR4, STV1, MPS2, BIO4, CKI1,
SML1, PRE10, YJU3, MRPL37, APC5, MCM4, DIS3, ADE4, USE1, YTA12, SUR1, SYC1, PDR16, FIR1, EDC1, SAP1, TRM11, NEW1, RCK2, ACO1, OST3, SPO73, CSM1, CYC8, GCR1,
ECM38, SUR2, ZDS1, ADI1, PKH1, PEX7, SPO12, RRP6, CDH1, HXT16, RPS1A, RAD54, FRE6, SWM1, MDJ2, THI74, RPL24B, RPA190, BDF1, YKE2, CLB4, RRG1, ACE2, NBP2, TOS8,
ASG1, MLS1, NDJ1, RPP2A, MET31, DIG1, ECM8, DED81, GRE1, GDE1, CAT8, MET6, CDC5, AQY1, NOP4, TAT2, FRT2, POM33, ECM32, SKG6, TDA9, GPM2, ROX1, GIS3, FRS2,
TPK1, NST1, ELP6, PMA2, RPP1, ARO7, TMA19, CMS1, ARG8, TFC3, RPS7A, LOC1, PNC1, FTR1, MPE1, RPS13, ROG1, DAM1, ALD2, YUH1, AFI1, DTR1, HIP1, APE1, ARC35,
AFR1, CHO2, OMA1, SCO1, FET4, SUL1, POC4, PDR8, EOS1, RPL35B, SUT1, SHE3, NOP7, TRS65, SPT14, PIR5, YTA6, EXG1, URA3, LIH1, MMF1, SSO2, GSP1, ZRG8, UFE1,
SNZ1, KNS1, APN1, RPL15A, GLO2, APC11, PUG1, HLR1, DIT1, TGL4, CIC1, GND1, NDI1, SPT5, PPN1, OLA1, SHB17, ICS2, FOL1, GAS3, SDL1, URA5, DIP5, RMP1, YCT1,
THI3, CPA2, HUT1, BUD4, NIT3, MPD1, TY1A-JR2, SEC27, NCP1, KAR1, MDG1, TY3B-G, RPN14, HIS1, PGK1, KAP123, MNN1, TY1B-MR2, TKL2, YMC1, ARO9, SPO14, BTN2, SFK1, VPS24,
CCW12, PFA4, ECM4, TPO4, PBI2, CIS3, PSA1, SPO71, HAT2, HHO1, YSY6, SKG1, EGT2, RRP12, RPL8B, TSC10, EXO5, ATF1, NOP2, ZEO1, TMC1, MRX10, CDC19, YMD8, RPS4B,
SPT10, PUT2, PUF3, GIT1, MIC19, PUT1, PLB1, MIG3, YPQ1, ORC1, RAD28, AMS1, PRS1, TY1A-DR3, TY2A-GR2, NIT2, GDT1, VTC3, HTA1, ARG81, TBS1, SSK2, UTP13, PEX32, PDS1,
ASM4, AZF1, PSD1, SAC7, COX23, ERG11, EDC2, TIP20, GID8, EAF1, RBG1, EKI1, TCP1, PRS3, PDR10, BSC1, PHM8, GLT1, TMA46, VPS51, ATP2, IES6, SMB1, SEC8, BAT1,
TAT1, FLO10, SNG1, PHO8, CDC53, GUT2, NNK1, PMD1, HOP1, ARO4, NUP157, TY1B-JR2, TOM5, TIR1, MFA1, AAD15, IOC3, DIA1, DBP2, AIM3, SKI8, TY1B-DR6, HMS1, YMR1, PCT1,
MTO1, CYC3, VMA6, HTZ1, COX7, YEA6, CDC45, YHC3, ARG1, PET112, ERP1, SPO24, STE7, CIT3, INN1, ERG3, MTF2, SDP1, VBA5, SPO74, RPS17A, DSN1, VHR1, GAP1, ATX1,
ELA1, YAP6, SPO19, RPS20, SCW4, ERG25, KTI11, AAC3, MRX11, AFT2, ELO1, COS6, PGA2, GTT3, RPL1B, DID4, MMS2, SED1, MAL13, RPL4B, NRG2, JHD2, RPL35A, MTQ2, RDS3,
SKI2, RPL16B, GPX2, TY1B-H, PEX28, DED1, SPL2, LDB17, RHO5, MVB12, GLK1, APL4, PCK1, SIP3, CSC1, PRE2, ABF2, YOX1, SET4, RHO3, PDE2, ERG27, XBP1, COS12, CAB5,
CBP1, TPI1, TIF34, ALD5, PFS2, SEC28, RUP1, GPT2, TOA2, LAT1, YEH1, ORC6, SPS100, NAF1, TVP23, RPS3, URA1, KEI1, IMD4, CDC3, MSN4, RIB7, POM34, DSS1, MRPL35,
CSI2, TSL1, OSH7, BNA2, TEC1, SEC39, POL5, PRK1, SUI2, EFR3, YHK8, MRH1, PER33, DAL5, KRE33, PRB1, ELO2, AUA1, NAB2, MPS1, YEL1, KIN1, YPP1, HFI1, RIM1,
ADD37, RIM21, HXT6, EXO1, MUP1, AVT6, TPO2, TY2B-OR1, TIF35, DCN1, ASH1, NUP170, RPL12B, HVG1, IDI1, ATG16, RIM8, SPG4, HXK2, NYV1, CWP2, RPL28, AHC1, GDH3, SDH2,
CBF2, RPL38, ECM30, RPS4A, SUA5, ARP10, MDL1, USV1, GAS1, ACT1, STL1, CYK3, GAS4, RET2, RPL25, DAS1, HMX1, PNS1, RIB5, TDH1, MAE1, PSP2, DAN1, SPO75, MET13,
YAP5, SER33, NDD1, MGE1, SKS1, SNC2, ICL1, IRC13, TOS6, PHO85, APP1, TOS3, BET2, PTK1, DDR48, NAN1, FAU1, RPP0, GPG1, CUP9, ASE1, HHT1, IMA1, HPM1, POG1,
CCW14, ATG32, RPL20A, SPS1, GNP1, TVP18, HSP60, ECM13, VRG4, CDC20, HEM2, CDA1, VMA13, TY1A-GR2, SRP21, HHF1, MPT5, VPS45, LPX1, HST4, MUM3, TY1A-ER2, RPI1, RPL19A, CDC48,
GLC7, CHA1, MGA1, DTD1, MRL1, TBF1, ICT1, RGI2, THO1, MTC6, POP7, HMG1, MCM7, MTR2, TY1B-OR, RPL14B, PHO89, ELF1, LEU9, DAL80, OPT1, PRR2, ATG1, OST4, SPP41,
MMS22, RPS15, HEK2, UBC11, SRP40, PRY1, PRP4, ADE13, LOS1, BOR1, MEP1, PDR15, CTF8, LIP1, RPS19B, COX5A, BET5, CRR1, RTK1, EFM1, RPL33B, VIK1, SYN8, CLB1, SCW10,
SKY1, SDH1, TY4B-P, CCA1, RRI2, MAP1, OYE3, SNF6, NEJ1, PEP5, FBP1, FRE4, PSK2, TY1B-PL, AAC1, ERG28, SPR6, PDR12, MTH1, IFA38, KES1, TY1A-ML2, RPL37B, UBC6, TRM8,
SIP4, UTP23, LSM4, ARC18, RPS21B, TAH11, SQT1, ARO10, MAF1, PHO84, EMW1, DLD3, PRY3, COA2, NMD3, TRP1, SMT3, MDY2, ISA1, OPT2, FAS2, ERP4, AST2, IRC18, AIM32,
HOS4, HYP2, TRP3, EAR1, LRO1, BOP2, TRM13, ARG3, LDS1, TY2A-OR1, BRE4, MRPL32, SGV1, PAU7, PHO91, ATP3, DNA2, SLO1, ATP14, STO1, PFK2, THP2, RGL1, SLX5, GIS1,
DHR2, WHI2, STP3, HOS3, HTS1, SSC1, ILV5, ESF2, EMP46, TUP1, SSH1, RNR1, YHP1, STB5, PSK1, NMD4, PML39, CSL4, PST1, RPL40B, CMR1, UPF3, GEA2, PRS2, RPL42B,
LDH1, FKS1, TY1A-JR1, URA10, RAD33, APT1, AMN1, TIF6, PTK2, TY2A-DR2, IMA2, ALG9, FLC1, CTI6, VPS70, RAD2, FAR10, CAR1, ALK2, ECM27, VHS2, CPA1, ZPS1, ADK2, ENO1,
SPE4, EPL1, POR2, HXT9, UTP22, CEM1, MRPL15, RMI1, HXT15, PFS1, ASK1, ASN1, NPP2, MDM12, MON1, SFH1, YCH1, NUP1, RTN2, DMA1, RKM5, RPS9A, RSM10, RPS27A, PRE5,
KRE29, UBP10, ARX1, ERB1, MDM32, AAD10, BGL2, SGN1, FRK1, RIM15, TAX4, VOA1, LSM1, MDH1, ETT1, EUC1, SNF11, TRM732, SPA2, SOR1, RED1, AAD16, FLO5, IDP1, CAB2,
BRP1, FUN30, ADY4, TEP1, PEA2, LGE1, SUP35, ISW2, RPL2B, ANP1, UBR1, TUB1, GIC2, TIM9, CUE4, DGR2, ERG13, NKP2, HIF1, SLF1, RRT6, SEC53, APC1, APE4, MSS18,
HSP26, RTT10, VID24, OYE2, PSE1, PSD2, SDS23, HRK1, ALG14, PRE9, LAG2, MDL2, SIT4, TUM1, OSW7, RAV1, GLO1, TAF13, RPL37A, ACH1, EFT1, IZH4, RPL17B, POP3, SPO23,
FAA4, MGS1, STE18, COQ5, TY2A-C, GPI8, SGO1, REB1, FOL2, CDC34, SOK1, RAT1, DIT2, PBY1, SMI1, RPS11A, DOT6, BAT2, HSK3, PDR5, PHM7, RDL2, ACA1, MRP8, HXT11,
MIP1, NUP159, GSP2, COQ6, CHS1, ARA2, DDR2, RPS8A, NSG1, SSP1, STB2, POP4, SPO77, INP1, PUS9, CWC15, CAR2, KDX1, KNH1, RPL17A, PFD1, CLG1, RCL1, MLH3, RSA1,
MCM1, SPO20, HPF1, GET2, TY1A-MR1, RPL31A, URA4, AGP1, GPN3, SIR1, OSW1, ADE3, SUR7, GSY1, HOM2, MRP17, RXT3, CNA1, OTU2, TIS11, VPS41, RPL36B, HOL1, CTH1, PEX29,
SPE3, MGT1, COR1, ATF2, RPL10, SFC1, GPP1, ATR1, MAL33, DAP1, MBF1, KRE6, TY1B-PR2, YCK3, MIH1, CDC23, HBT1, GDS1, TIP1, FZO1, NTE1, RRP40, SGF29, RIM11, RPL11B,
AAP1, MRS6, PMP3, ENT2, POL3, PRC1, THI13, RNH70, IRC15, DBP9, GAC1, TRK2, ILV3, APT2, RTR1, CUP1-2, OCT1, FBP26, NAT3, MET14, PGA3, PHO87, YJU2, ORM2, MLP2,
SPR1, TY2A-OR2, FMP40, YBT1, GFA1, MRX1, ALG7, DIN7, RMD6, FYV8, SSA1, IMD3, RPN7, RAD16, RPS6B, SET1, TFA1, STT4, SAP155, HEM12, SSO1, AIM21, GIC1, YSP2, QCR6,
VPS34, MKT1, NCE102, GAL10, WSC3, TY1A-A, FPR3, YSW1, SSY5, MCH5, GWT1, ZWF1, YPT32, PST2, HIM1, TY1A-ML1, RPS23B, VPS73, DSF1, YTM1, RPS28B, PDC6, TYW1, CLB6, HAS1,
STE4, RPL12A, RPH1, GLN1, PHM6, CLB2, SFG1, BOL2, RPB5, ALP1, PLB2, LOA1, PCL1, GIP1, NDL1, MOT1, DGR1, RPL16A, ALG8, OAC1, NEO1, DNF1, HXK1, SGA1, MDJ1,
VPS54, GAT4, GLO3, MRK1, RBA50, CCR4, EMI2, PRM3, RPL15B, ATG29, SNT1, UTP15, RPC31, TY1A-NL1, ACS1, SEO1, CNS1, ATP16, RIB3, REC8, ERS1, ERG5, TOA1, NIS1, ASC1,
SWI4, CLN3, IRC10, OSH3, FUR1, ARB1, BEM2, DCP2, TY1A-GR3, IRC22, LIP2, DCV1, RPS14A, OLE1, LCB1, GAS2, UPS1, TY1A-NL2, SEC65, GTT1, YGK3, ECM23, ENA2, TY1A-LR3, AMA1,
BRE5, ADE17, COS111, PDA1, MRM2, FCY2, NAB3, TY1B-GR3, ATO3, MYO2, MXR2, KIN2, NUG1, DIC1, GDB1, JIP4, REV7, ERP6, TUB4, FLO9, SRP102, IFM1, QRI5, TYE7, PFK27,
IPT1, PPE1, SLY41, RPL43B, SLM4, ENP1, NIF3, BUD27, CLB3, URK1, CNL1, RET1, ATG41, SPT8, CIN8, CDC33, RPS6A, CUS1, RAS2, SPS18, SND3, TY2A-DR3, PHO81, RNR4, IME2,
PLP1, BIO2, TRM44, GUA1, KIN28, DGK1, PUP1, PIM1, ARO3, RPL26B, RPS1B, PAC1, GPM3, PUS7, PDR18, PEX30, PUF2, SSU72, CBS2, MOD5, BSC6, UTH1, MTG2, SUP45, KEL2,
QRI1, NUD1, RAD57, SHS1, ELM1, ERO1, AGX1, RRT8, YCK2, MET5, HOR7, OCH1, QDR2, PHO80, FRM2, UFO1, REC114, GFD1, SCT1, CBP2, ERP5, SOF1, MRS3, SMA2, DXO1,
PAM1, ATG33, LST8, ISC10, LYP1, QCR10, CCP1, CAF40, THS1, SMA1, PIC2, NOP53, TGL3, LAM5, GIR2, CYT1, AAD3, RPS25B, MPC3, RCF2, RTC6, SNU13, TSR4, GUD1, RRT14,
RPS2, PDC1, OSW2, CYM1, PWP1, MUP3, HOG1, CHS6, PSP1, HIS5, TPS1, PIK1, GPP2, TY1B-JR1, RSN1, FYV12, CNM67, PRP46, CRC1, GAL1, EUG1, ICY1, ATP8, ALD3, LOH1,
TDA3, CDC10, TY1A-PR3, HSL1, RHO1, RAP1, TRR2, RPA43, DSE4, YAP1, RPM2, ALG6, VID22, ARF2, STM1, PES4, TY1B-PR3, ATG3, PGU1, ERV41, IME1, LOT5, ORM1, PMT4, RRP45,
BAP3, RPL7B, CSR2, AFG2, SPN1, FRE1, BDH2, DUS3, SUL2, LYS2, NOP58, HNT1, SRL1, THI21, TOM70, MRPL28, RAD10, SOL1, OCA2, MET2, KKQ8, POS5, CHS3, PRT1, FMP10,
SOR2, HOT1, SPT15, TAL1, LEE1, NQM1, SMX2, SSP2, ATP25, HSP31, CKA2, TCB2, GAT3, BUD20, MKK1, HXT7, AHA1, IDS2, THI22, SCP1, HAP4, TMT1, PUF4, PSR2, HST1,
BCH2, TPO1, MYO4, PET127, ATG19, IML1, SRB2, PTA1, APS2, RCE1, PTP3, HXT5, MET3, RLM1, DYN2, SAM1, CPR4, SAS5, SPR3, CAM1, RAX1, UIP4, MSC6, NKP1, WSC2,
CTF18, PPQ1, PYC1, TRE1, RTS3, EGD1, ADY3, TY2A-F, RAD50, AXL1, GAL80, NRG1, LDS2, COX6, RKI1, CKS1, LCL2, DIF1, PPA2, CYC1, YET1, PMP1, ZPR1, DSF2, ADY2,
KAR3, ELP4, SPS2, RPS18A, CLB5, BMH1, DSD1, NDC80, RRT12, CPR3, SEM1, HXT13, NDT80, ORC3, YHC1, JEN1, GAT2, ROM2, GEX2, SLC1, ALT2, RPL21A, BLS1, RPL9A, MVP1,
FYV1, WRS1, SIZ1, JJJ2, HEM3, APJ1, DPH5, CTF3, VHR2, VAM6, MTR4, PHO5, ACM1, NPR2, RSC1, DIB1, NUP100, IOC2, TY3A-G, RPS8B, RPS9B, KGD2, ANR2, PHO3, IZH2,
BBP1, IKS1, MZM1, FRE8, NAG1, NRK1, BNR1, AIM23, PRO2, UTP6, COX18, PBA1, STH1, LSM7, MET30, TPM1, HUG1, CAC2, SNQ2, COX16, STB4, CLN1, FAA1, HEF3, RPB4,
ISU1, RIM101, LPD1, SWI5, ASF2, SEC14, RPB2, RPS16A, HOM6, HYM1, GLC8, VAC17, STP4, RPL19B, ERF2, HSP42, PPH22, MAM3, CLD1, ASF1, GPD2, SIS1, POT1, RPS11B, ALE1,
SCS7, GDH2, ITR2, APM4, PIL1, EFB1, ENV9, ADD66, PRM10, IES5, ADH6, LSO2, HSP12, GYP1, TMS1, ACF2, CPT1, SEC59, PPT1, OSH6, PDC5, JSN1, RGS2, RPL7A, FRQ1,
ALR1, CSR1, SRL4, PRM4, CTS2, RVB1, TUF1, CDA2, EMP70, TIM18, MPH1, RPL40A, CUP1-1, WTM1, SPS4, SUE1, PCL7, SSE1, FMP49, TSR3, ECM21, ERG26, RPS30B, GPN2, VMA3,
IWR1, INO1, NRM1, YAK1, AEP3, SWD3, LEA1, ECM33, TIM21, PEX2, SHR5, BAP2, LYS4, SHH3, RTC4, SPI1, PKH2, ALA1, ILM1, RIF1, GAA1, LSC2, YUR1, SDH5, AFT1,
SLZ1, TCD2, COG4, SDH6, IXR1, SYS1, GPD1, HXT10, GSH2, RPL31B, ECM3, EDC3, ENO2, MLP1, MGM1, ZRT1, SMF3, AIM6, MSB1, YOR1, APE3, MFT1, TY1A-LR2, SNX4, KCC4,
HED1, GUP2, SCL1, RPL6B, DYN1, YEF3, BCK2, ECM22, SBH1, AUR1, SWI1, STE2, KGD1, HXT14, MDM1, PTR2, FRS1, APD1, PRP21, YIP3, MRN1, ILV1, HSP150, SLM2, TAF14,
PXR1, HAP1, TY2A-LR1, YPS5, MRPS17, GCN4, RPS0A, RDL1, GAL3, PXL1, ADH1, YPS3, ZRC1, ARG4, RPL43A, RIB1, RIM4, SET5, MED7, LYS20, TY1B-MR1, TAF8, ATG31, ADH3, HEL1,
IGD1, RAS1, PTC5, ESBP6, TPS3, NAT2, FZF1, RTN1, DIG2, TY1A-PL, BRL1, PRS5, CDD1, YHM2, UBC4, NDE1, FKS3, SNA2, ADA2, BMS1, PAN6, SPS22, SUT2, SMM1, TEX1,
MNR2, RAX2, CWP1, YME1, MHP1, REV3, ATG40, TY1B-OL, DLT1, BNS1, NPL3, PHO4, HSC82, YML6, RPL13B, HIR2, AMD1, TLD1, FET5, TIR2, SAM3, RCR2, HEM15, GPX1, RPS26B,
THI6, CTS1, PGC1, MMT1, GSC2, SEG1, BDS1, MGR1, SND1, TDH2, TUB2, BUR6, MET4, SPR28, HXT3, RPL11A, KTR3, KTR1, SEC63, USB1, VBA2, RBL2, PEX1, NSR1, RSM22,
ATG39, CLN2, VPS4, COP1, PHD1, PDR1, MIC60, RTA1, DFG16, HO, CHS7, ULS1, FCY21, RSR1, THI7, TY1A-OL, DPH1, SEC24, TY1A-DR6, PHO13, RPL27A, RAD9, SEN15, GRH1, ARG80,
FEX2, CMK2, NMA1, SPG5, DPB11, PAB1, YNG1, ASI3, ZDS2, MET10, PUP2, SRY1, TIF1, TAM41, GRR1, BSC4, DAL7, GCV3, MBR1, HEM13, TEF1, GAL2, BIO3, ZRT2, SLN1,
ESL1, MSL5, SYG1, VHS1, BUD7, ENV11, MSH1, ECM9, DBP3, ERG4, SFL1, HUA1, GND2, YPT1, TPK2, GLY1, CKB2, RPL20B, PLM2, ATP18, PNP1, TDA8, RPC11, RPL41B, MAM1,
CIT1, UBP5, MIT1, LIN1, SIL1, SWT21, KTI12, AIM20, YHB1, YGP1, SPC42, DRN1, MNN4, RSF2, WSC4, UBA2, NCA3, SMK1, YRA1, TDH3, URA2, PUT4, MOT3, YRO2, RPL26A,
EMC4, FAS1, RPL18B, TY1A-BR, CHO1, DOG1, SPC29, CAN1, ASR1, RPC40, DBF20, SAK1, MET7, AVO1, APC2, ECM34, TRM2, HXT2, PTC4, GLN3, BRX1, GGA1, LIA1, KIC1, FUI1,
TOS1, YTA7, KTR5, SLX8, RAD61, GCD1, GAT1, SER3, NOC2, BSC5, SDH8, MAD1, CHS2, UMP1, ALG5, SRP1, HES1, YPD1, BIO5, VPS74, LDB16, ALD4, MDH2, SOK2, CCZ1,
UGA1, PRM5, RCY1, UBC12, RTS1, IRS4, PMP2, SPT4, NUP188, GCV2, RPL23B, SNF1, TIM17, RPS7B, RCK1, HRB1, GRS1, EMG1, AUS1, ADP1, NRD1, ERG1, YND1, UBI4, ACB1,
ELO3, MPC54, LEU3, TIF5, GAS5, NAB6, FTH1, GYP6, BUB3, RCN1, APA1, ROY1, EGD2, SAH1, TY2B-DR3, DLD1, SKT5, RPL3, PEX31, TY1B-A, TMA108, PYC2, UGA4, STE14, ASN2,
GPI12, BCP1, SRF1, RPS5, ATG27, LHP1, OCA5, UBP2, UBP1, MES1, HCM1, PIN4, ISR1, RNH203, NMA111, SSU1, PTP1, PRE7, SCO2, TMA10, UGA3, RRT5, TY1A-MR2, TEM1, DON1,
RCO1, NHP6A, SWD1, GRX5, DUO1, HTB1, AQR1, RPS10A
